Organism: Homo sapiens
Source: RegNetwork

Targets (406):
COQ10A, SEL1L2, SIK2, NSDHL, CEBPZ, AGO1, C2, CIAPIN1, SRF, ZEB1-AS1, ACD, GPR45, CCDC40, FBXL16, CADM2, LOXL1-AS1, TAOK3, MIR1247, CA7, ST14, LRRC3-DT, CCN1, DDX31, DRD5, C1orf122,
RPL23AP82, MIR1470, C4orf51, RPS25, TBXAS1, RHOQ, TCTN3, CYTH2, AUNIP, DNAH1, KDM2B, SHANK1, AZI2, GATAD2B, OR52K1, AGAP2-AS1, FAT2, MIR3936, MEIG1, MIR3665, C10orf105, VEGFA, RCL1, LEP, HBA2,
RDH5, DEPDC4, TRAF4, DEFB124, IL7, ZNF335, PODNL1, TUNAR, P2RY4, ACTN3, DND1, TSC2, MIR642B, SF3A1, MGAT1, HSF1, CDH6, SIX1, KLHDC3, WBP1L, SPTAN1, MIR3193, MIR3936HG, NAP1L1, PHOSPHO2,
PPP1R42, JOSD2, HECA, FAM76A, SCX, SDCCAG8, KCNK12, THOC3, CENPBD2P, PANTR1, VPS13A, SLC7A1, MIR1224, PIERCE1, NRAV, LMBR1L, DRC4, KLHL9, MDH1B, GRID2, TCF21, AZIN2, LRRN2, TEKT2, PAX6,
RAB6A, ATP2A2, SIAH3, KRTCAP2, DLL1, GRM3, TRAF3, GUCY2D, TPCN1, PHKG2, TMEFF2, ID4, LIPG, NPHS1, USP31, MIR9-2HG, DUSP7, CDK6, FIBCD1, SNORA68, BMP2, LOC728554, CCDC34, ZBTB48, HPS4,
SRGAP2B, TTLL10, LCK, MIR3065, FAM167A, LINC00632, E2F3, TRIM39, FOXN3-AS1, HEMK2, PACRG, OTUD6B, SLC8A1, YOD1, TTLL1, BAIAP2-DT, EFNB3, CD44, RAPSN, TSSK3, PLCB4, DNAI1, PPP1R1B, MET, DDX41,
DYDC1, TMTC3, C6orf118, NR4A2, APBB1, CEP83-DT, ISM1, SYNE4, DNAJB5, GTF2I, CELP, KDELR1, CLIP1, NEGR1, SMAD7, IQANK1, CEP295, TMT1B, WDR6, CIMAP2, UTS2R, LOXL1, HMGCS1, APOO, PHB2,
HRAS, ITGA4, ALG1, MIR4690, OR52K2, PYDC1, SPACA9, KALRN, CDH16, SATB1, MIR4638, PC, RRP36, WDR81, PCDHGA6, SSX2IP, RAVER2, MIR4475, RHBDL1, PTOV1-AS1, C3orf80, ARHGAP30, PDZD4, TMEM109, RPL23AP7,
UROD, ID1, MIR3913-1, ITPKB, VCPIP1, ADRA1A, STK36, MIR106A, MAP9, MIR657, ZC2HC1C, FAM43B, MIDEAS, EIF5, XKR6, SIDT1, UST, FUZ, PDCL2, EIF4E3, C2CD2L, IFT74, SMO, GLIPR1L1, OPRD1,
SLC25A37, LINC00629, RSPH3, ADRA1B, UPF2, TRIR, KCNG3, KIAA0232, PKD2, HOXB-AS3, LRRC56, UHMK1, ABI3BP, PRR7, PPID, ONECUT2, SPAG4, LPP, DCAF15, RNGTT, GPR153, DBNDD2, DNAJC1, CEL, FFAR4,
BRF1, CALN1, IQCF6, PCDHGA9, NEDD4L, BARHL1, KCNN3, PHOSPHO2-KLHL23, DNAI2, CPEB2-DT, UBE2Z, RFX6, ADPRS, ARL4A, MARCKSL1, ETV2, DZIP1L, SHANK2-AS1, DGKZ, ACKR1, ABCB8, HBM, RXRG, KCNJ1, BOP1,
CIMIP2C, CACNG4, ZNF446, NEBL, TRMT5, CCDC33, MIR3940, SOX30, SOX12, KIF3B, KCNK10, SIK1, PALM3, TTC8, MARCHF4, EMC6, BCAR3, LINC00608, TEX13C, PLEKHB1, CEP164, NPR1, HEBP1, HBA1, DDIT3,
LRRC77P, SEPT5-GP1BB, ABI2, MIR107, MYORG, BTBD9, MYO1E, SMAD5-AS1, WDR90, ZPBP, IGFBP4, DHRS2, SNORA28, STRBP, PITX3, TCF15, TRIM39-RPP21, KCNA5, ODAD4, KCNT2, DCTN1, HTR1A, SEMA4A, PSMC3IP, MIR18B,
TAMALIN, MRPL58, IL11, KLHDC9, LOC401463, MRPL10, TIMP3, NCOA5, CIMIP6, WDR17, HAGLR, TJP1, HRH3, CCDC85B, HSPB6, MIR2355, AP1M1, RXFP4, MGMT, GANAB, KDM6B, TIMM8B, CDHR3, NDRG4, TMEM94,
LOC339529, PPP1R14C, PPFIA2, NACC1, SEPTIN5, KIAA1549, PEA15, LINC00499, ATP1B1, ITPKC, JMJD8, EHD1, HAP1, SIAE, DVL1, SELENOP, SREBF1, ARHGAP24, KCNIP4, LIPT2, CLCN6, KY, FLT3, MIR92B, LRFN1,
CBFA2T2, ZFX, FAM193B, PHYHD1, BDNF, NID2, HDIP1, CIMIP2A, LKAAEAR1, DKFZP434A062, TMPRSS7, MLX, PTEN, SIPA1, ZMYM2, MOSPD3, CNGA4, TACC3, CMIP, MZF1-AS1, EPHA3, PTRH1, TUSC3, TGFBR3L, POLR3G,
SPMIP6, SALL2, SCARNA12, DMD, DIO3OS, PAPOLB

Regulator: MIF (macrophage migration inhibitory factor)
